Organism: Sus scrofa
Source: Gene Ontology annotations
Aspect: biological process
Evidence codes: IEA electronic annotation

Genes annotated directly (1):
- SIX2 (SIX homeobox 2): involved in, IEA

GO term: mesenchymal stem cell maintenance involved in nephron morphogenesis
The process in which an organism retains a population of mesenchymal stem cells that contributes to the shaping of a nephron. A mesenchymal stem cell is a cell that retains the ability to divide and proliferate throughout life to provide progenitor cells that can differentiate into specialized mesenchymal cells.
Identifier: GO:0072038
Parent terms: is a somatic stem cell population maintenance; part of nephron morphogenesis
